GOBP_LOW_DENSITY_LIPOPROTEIN_RECEPTOR_PARTICLE_METABOLIC_PROCESS
Mus musculus, MSigDB 2026.2.Mm, GO biological process

low-density lipoprotein receptor particle metabolic process

Exact source: GO:0032799

Members (7):
- Furin (furin, paired basic amino acid cleaving enzyme)
- Pcsk9 (proprotein convertase subtilisin/kexin type 9)
- Anxa2 (annexin A2)
- Pcsk5 (proprotein convertase subtilisin/kexin type 5)
- Apoe (apolipoprotein E)
- Abca2 (ATP-binding cassette, sub-family A member 2)
- Mylip (myosin regulatory light chain interacting protein)
